Organism: Homo sapiens
Source: Harmonizome dataset Pathway Commons Protein-Protein Interactions
Set type: interacting protein
Association: protein-protein associations from low-throughput or high-throughput protein-protein interaction data
Measurement: association by data aggregation

Genes (46):
AP1B1 APOA5 APOE ATAD3A ATP2A3 AURKA CD59 CDH1 CEP170 CFTR CLINT1 CLTA COPS5 COPS6 CUL1 DAB2 DYRK3 EPCAM EPS8 FBXO6 FLOT2 FURIN GGA1 GGA2 GNA11
GNAI2 HCLS1 HSPA9 IL1RAPL1 LGALS4 LRPAP1 LRRFIP2 MS4A5 MUC13 MUC2 PLD2 PLEKHA6 POP1 PPP1CA REPS1 ROCK2 SH3BGRL2 SNX9 SVIL TMOD3 TPM3

Gene list: SORL1
sortilin-related receptor, L(DLR class) A repeats containing. This gene encodes a mosaic protein that belongs to at least two families: the vacuolar protein sorting 10 (VPS10) domain-containing receptor family, and the low density lipoprotein receptor (LDLR) family. The encoded protein also contains fibronectin type III repeats and an epidermal growth factor repeat. The encoded protein is translated as a preproprotein and likely plays roles in endocytosis and sorting. There may be an association between expression of this locus and Alzheimer's Disease.[provided by RefSeq, Sep 2010] (NCBI Entrez Gene Database, 6653)
Link: http://www.ncbi.nlm.nih.gov/gene/6653
